Organism: Homo sapiens
Source: Gene Ontology annotations
Aspect: biological process
Evidence codes: IDA direct assay; IEA electronic annotation; IMP mutant phenotype; NAS non-traceable author statement; TAS traceable author statement

Genes annotated directly (9):
- EIF5 (eukaryotic translation initiation factor 5): involved in, IDA PMID:10659855
- EIF1AX (eukaryotic translation initiation factor 1A X-linked): involved in, IDA PMID:35732735
- EIF2A (eukaryotic translation initiation factor 2A): involved in, IMP PMID:12133843
- NPM1 (nucleophosmin 1): involved in, TAS PMID:12080348
- DHX37 (DEAH-box helicase 37): involved in, IDA PMID:30582406
- NIP7 (nucleolar pre-rRNA processing protein NIP7): involved in, IEA
- VCX (variable charge X-linked): involved in, NAS PMID:12862317
- DHX29 (DExH-box helicase 29): involved in, IMP PMID:20018725
- EIF5B (eukaryotic translation initiation factor 5B): involved in, IDA PMID:10659855; IDA PMID:35732735

Further genes annotated to more specific terms (58):
ABT1, BOP1, BRIX1, C1QBP, DDX28, DDX3X, DHX30, EFL1, EIF6, ERAL1, FASTKD2, FAU, GTPBP10, GTPBP6, GTPBP8, MALSU1, MCAT, MDN1, METTL15, METTL17, MIEF1, MPV17L2, MRM2, MRM3, MRPS2,
MRTO4, MTERF3, MTERF4, MTG1, MTG2, NDUFAB1, NGRN, NOA1, NOP2, NOP53, NSUN2, NSUN4, PRKDC, PWP2, RBFA, RCC1L, RPF2, RPL10L, RPL11, RPL5, RPS14, RPS19, RPS28, RPSA, RPSA2,
RRP7A, RRP7BP, RRS1, SBDS, TFB1M, TUFM, XRCC5, ZNF574

GO term: ribosome assembly
The aggregation, arrangement and bonding together of the mature ribosome and of its subunits.
Identifier: GO:0042255
Parent terms: is a membraneless organelle assembly; part of ribosome biogenesis
Child terms with annotated genes: ribosomal large subunit assembly (30); ribosomal small subunit assembly (20); cytosolic ribosome assembly (9); mitochondrial ribosome assembly (29)
